Cell type: T cells, Multiple tissues
Species: Homo sapiens
Database: singleCellBase
Subtypes: Cytotoxic T cells; Memory T cells; CD34 T cells; Tfh; Treg; Trm; Tfc; MAIT; Tc; Gamma delta T; Activated T cells
Papers: Localization of Cell Receptor-Related Genes of SARS-CoV-2 in the Kidney through Single-Cell Transcriptome Analysis | Peripheral T cell expansion predicts tumour infiltration and clinical response | Landscape and Dynamics of Single Immune Cells in Hepatocellular Carcinoma | Single-cell RNA sequencing reveals the heterogeneity of liver-resident immune cells in Human | A pan-cancer blueprint of the heterogeneous tumor microenvironment revealed by single-cell profiling
Tissue: Multiple tissues

Markers, PMID 32903321 (1):
CCL5

Markers, PMID 32903321 (1):
- IL7R (interleukin 7 receptor)

Markers, PMID 32103181 (2):
- FOS (Fos proto-oncogene, AP-1 transcription factor subunit)
- RPL32 (ribosomal protein L32)

Markers, PMID 31675496 (2):
CD4, CD8A

Markers, PMID 32103181 (1):
- CD3E (CD3 epsilon subunit of T-cell receptor complex)

Markers, PMID 32351704 (5):
CXCR5, LTB, MALAT1, CD40LG, GPR183

Markers, PMID 32351704 (9):
- ARID5B (AT-rich interaction domain 5B)
- CORO1B (coronin 1B)
- CTLA4 (cytotoxic T-lymphocyte associated protein 4)
- FANK1 (fibronectin type III and ankyrin repeat domains 1)
- FOXP3 (forkhead box P3)
- GBP2 (guanylate binding protein 2)
- ICA1 (islet cell autoantigen 1)
- IL2RA (interleukin 2 receptor subunit alpha)
- RTKN2 (rhotekin 2)

Markers, PMID 32351704 (8):
- CCL4 (C-C motif chemokine ligand 4)
- CCL5 (C-C motif chemokine ligand 5)
- CMC1 (C-X9-C motif containing 1)
- CXCR6 (C-X-C motif chemokine receptor 6)
- GZMK (granzyme K)
- KLRD1 (killer cell lectin like receptor D1)
- KLRG1 (killer cell lectin like receptor G1)
- XCL2 (X-C motif chemokine ligand 2)

Markers, PMID 32351704 (3):
CD8B, CXCR5, CD8A

Markers, PMID 32351704 (8):
NCR3, KLRB1, CD160, CXCR6, SLC4A10, IL7R, JAML, KLRG1

Markers, PMID 32351704 (10):
- CX3CR1 (C-X3-C motif chemokine receptor 1)
- FGFBP2 (fibroblast growth factor binding protein 2)
- GNLY (granulysin)
- GZMB (granzyme B)
- LGALS1 (galectin 1)
- NKG7 (natural killer cell granule protein 7)
- PRF1 (perforin 1)
- PTGDS (prostaglandin D2 synthase)
- SPON2 (spondin 2)
- ZNF683 (zinc finger protein 683)

Markers, PMID 32351704 (4):
CMC1, ITGAD, TRDC, TRGC2

Markers, PMID 32561858 (3):
- RGS5 (regulator of G protein signaling 5)
- AIF1 (allograft inflammatory factor 1)
- CD3D (CD3 delta subunit of T-cell receptor complex)

Markers, PMID 32903321 (1):
CD3E

Markers, PMID 33184181 (3):
CD5, TENM1, CD8B
